Gene group: M28 metallopeptidases
Species: Homo sapiens
Database: HGNC gene groups
Description: These genes encode zinc dependent metallopeptidases that require cocatalytic metal ions. This family contains both aminopeptidases and carboxypeptidases. References: PMID:9187245.
Identifier: HGNC group 1444

Members (11):
ERMP1, FOLH1, FOLH1B, NAALAD2, NAALADL1, NAALADL2, NCLN, QPCT, QPCTL, TFR2, TFRC
